Organism: Homo sapiens
Source: KEA3, GTEx.coexp library
Content: genes co-expressed with the kinase across GTEx samples

Co-expressed genes (300):
GTF2A2, CCDC34, BTG4, TROAP, NCAPH, ZBTB32, PSMA8, CENPU, C9orf43, DTL, CDCA2, HMMR, PRSS54, TPX2, HSF2BP, CFAP184, TSSK4, PRKACG, ODF2, SHCBP1L, COIL, CCDC42, KRABD1, KLHL10, KIF4B,
SPMIP4, ZNF829, CATSPERT, ZPBP, MGAT4D, RPGRIP1, RAD51, DNAAF8, CMTM2, ADAM29, SPATA31G1, SPESP1, SLC9B1, FBXO43, CCDC110, ADAD1, GLB1L, AKAP3, UBE2S, RNF113B, TSACC, WDR53, CPSF3, KIF15, SLCO6A1,
BIRC5, G2E3, TTLL5, DYDC1, NRAV, NT5C1B, CDCA8, CDKN3, CCDC62, CFAP206, UBE2N, EID3, TDP1, TMPO-AS1, DDX20, NEK2, TSBP1, CENPH, CCNB2, SPA17, MROH2B, PTTG1, SPATA22, MAEL, CAGE1,
RNF138, CCDC158, LRWD1, USP29, ADAM18, KNTC1, SAMD15, CCDC138, CCDC18, FAM170A, DRC10, BRDT, TUBB4B, ANKRD7, LINC01304, RACGAP1, SPATA31F1, DBF4, AGBL5, FANCA, CABYR, CETN3, CDC25A, DDX4, KDM1A,
LDHC, NUP155, ERICH6, FANCD2, SPATA4, ZNF473, TPD52L3, TTC29, DNAJC5B, CENPF, CCT2, ADAM30, MARCHF10, SMG7-AS1, BOD1L2, PRC1, GK2, NDC80, CALR3, CSNK1G1, PABPC3, CENPS, PPM1G, C11orf65, SPATA33,
ROPN1L, CUL3, ZFAND4, LYAR, BOLL, CDC20, PLK1, RNF32, SPDL1, PPP3R2, MIS18A, DAB1-AS1, KRT18P55, FAM225A, ZC3H11D, CCT6B, MORC2-AS1, LCA5L, CT62, HSF5, TKTL2, HYLS1, PGK2, ROPN1, IL13,
WDR87, TCP10L, DMC1, CCDC150, PKMYT1, ACR, TMPRSS12, CDCA3, RBMXL2, ADAM2, SSMEM1, LINC00837, C16orf95, TESMIN, ORC6, EZH2, ZPBP2, ADAM21, KNL1, AXDND1, ACTRT3, ADAM32, TTK, HASPIN, TOP2A,
SRRM2-AS1, KIF18A, PHF7, NUP210L, SPAG5, CEP76, FAM186B, BUB1, SPACA1, GTSE1, GTSF1, KIF24, BUB1B, VCF1, IPO5, ZWILCH, GMPS, MCHR2-AS1, LINC01206, AURKA, LINC02901, KIF9, EFCAB5, DEPDC1, KPNA2,
CKS2, ACRV1, MMS22L, EME1, FAM225B, SOX30, SYCE2, NUF2, RPL39L, UBE2L5, LEKR1, TMEM225B, RANBP1, CDCA5, RIBC2, ITPRIPL1, KIAA0586, SUV39H2, RPL10L, ST7-OT4, YBX1, HJURP, TPTE2, YBX2, CDC45,
ASF1B, RAE1, LRR1, CENPW, CHCT1, IQUB, DNAH8, TRIP13, TUBG1, TULP2, HDGFL1, SPATA17, NUP188, KIF2C, FOXM1, TERB2, PLK4, RUVBL2, CDC25C, CT75, C1orf94, PSMG1, MSL3B, SGO2, MRGBP,
SEPTIN12, ACRBP, GINS1, SENP1, CSE1L, RAD54L, C18orf54, SPINK2, DEUP1, TEX30, SPATA3-AS1, SPDYA, DSN1, DSCR8, REXO5, IHO1, PRPS1L1, AUNIP, PAPOLB, DDX39A, CEP55, CCDC87, ROPN1B, PIH1D2, DIAPH3,
FANCI, PDHA2, KDM4D, TCP11, LRRIQ3, CAPRIN1, RGSL1, MARCHF11, SUN3, LEF1-AS1, BRIP1, PPP1R2B, ISG20L2, CCDC89, ZWINT, MEX3C, DDI1, PFN4, POC1A, CCDC7, TBL2, SPATA16, CCDC83, EQTN, MIR663AHG

Kinase: PBK (PDZ binding kinase)
